DuP 714
Homo sapiens, Probes & Drugs

Targets (4):
- F2 (coagulation factor II, thrombin): inhibitor; covalent; biochemical pActivity 10.39
- PLAT (plasminogen activator, tissue type): inhibitor; biochemical pActivity 8.24
- PLG (plasminogen): biochemical pActivity 8.29
- PRSS1 (serine protease 1): biochemical pActivity 10.35
